# Golgi vesicle transport (GO:0048193)

Organism: Drosophila melanogaster
Source: FlyEnrichr library GO Biological Process GeneRIF Predicted zscore
Set type: genes predicted for the term from their co-expression with genes already linked to it

Genes (42):
Arf1, Arp3, Atg6, boca, brn, Ced-12, cpa, cpb, Dark, DCTN2-p50, Dd, drk, Eb1, GABPI, Gcn5, GM130, IntS14, Manf, MAPk-Ak2, Mo25, mora, mTerf3, Papst2, Patj, Pngl,
Pp1-87B, Rab35, Rab6, Rac1, Rae1, sax, Sec6, Septin2, spi, sqh, Ssu72, step, Strica, Tbce, tsr, Uvrag, Vps16A
